steroid 17-alpha-monooxygenase activity
Bos taurus, Gene Ontology annotations

Catalysis of the reaction: a C21-steroid + O2 + reduced [NADPH--hemoprotein reductase] = a 17alpha-hydroxy-C21-steroid + H+ + H2O + oxidized [NADPH--hemoprotein reductase].

Identifier: GO:0004508
Synonyms: steroid 17-alpha-hydroxylase activity; steroid 17-alpha-hydroxylase-C17-20 lyase activity
Parent terms: is a steroid hydroxylase activity; is a oxidoreductase activity, acting on paired donors, with incorporation or reduction of molecular oxygen, reduced flavin or flavoprotein as one donor, and incorporation of one atom of oxygen
Aspect: molecular function
Evidence codes: IBA biological aspect of ancestor; IEA electronic annotation; ISS sequence or structural similarity

Genes annotated directly (1):
- CYP17A1 (cytochrome P450 family 17 subfamily A member 1): enables, IEA; ISS; IBA

Genes annotated directly: enables, IEA (4):
CYP1A1 CYP1A2 CYP1B1 LOC132342070
